Relations of Homo sapiens LIME1 in MSigDB transcription factor motif sets, through Pathway Commons

LIME1 has its expression controlled by ETS1; ETS2; ETV7; GABPA; GABPB2; PAX4; PDX1.